# MP_DECREASED_GAMMA_DELTA_T_CELL_NUMBER

Organism: Mus musculus
Source: MSigDB 2026.2.Mm, Mammalian Phenotype Ontology

reduced number of immature or mature T cells expressing an gamma-delta T cell receptor complex

Members (46):
- Clpp (caseinolytic mitochondrial matrix peptidase proteolytic subunit)
- Cyrib (CYFIP related Rac1 interactor B)
- H2-Q10 (histocompatibility 2, Q region locus 10)
- Ikzf1 (IKAROS family zinc finger 1)
- Rnf168 (ring finger protein 168)
- Btnl6 (butyrophilin-like 6)
- Nfkb2 (nuclear factor of kappa light polypeptide gene enhancer in B cells 2, p49/p100)
- Ccr9 (C-C motif chemokine receptor 9)
- Trgc1 (T cell receptor gamma, constant 1)
- Il1rl2 (interleukin 1 receptor-like 2)
- Duoxa2 (dual oxidase maturation factor 2)
- Arhgef1 (Rho guanine nucleotide exchange factor 1)
- Zdhhc2 (zinc finger, DHHC domain containing 2)
- Btnl1 (butyrophilin-like 1)
- Il17f (interleukin 17F)
- Lat (linker for activation of T cells)
- Il15ra (interleukin 15 receptor, alpha chain)
- 1700016L21Rik (RIKEN cDNA 1700016L21 gene)
- Prkdc (protein kinase, DNA activated, catalytic polypeptide)
- Mkrn2 (makorin, ring finger protein, 2)
- Ptprc (protein tyrosine phosphatase receptor type C)
- Il2rg (interleukin 2 receptor, gamma chain)
- Fyn (Fyn proto-oncogene, Src family tyrosine kinase)
- Skint2 (selection and upkeep of intraepithelial T cells 2)
- Il23a (interleukin 23, alpha subunit p19)
- Lck (lck proto-oncogene, Src family tyrosine kinase)
- Il17a (interleukin 17A)
- Il7r (interleukin 7 receptor)
- Sik3 (SIK family kinase 3)
- Cog6 (component of oligomeric golgi complex 6)
- Cd247 (CD247 antigen)
- Nckap1l (NCK associated protein 1 like)
- Pole3 (polymerase (DNA directed), epsilon 3 (p17 subunit))
- Jag2 (jagged 2)
- Gpr18 (G protein-coupled receptor 18)
- Ccl25 (C-C motif chemokine ligand 25)
- Abcb1a (ATP-binding cassette, sub-family B member 1A)
- Sox13 (SRY (sex determining region Y)-box 13)
- Trappc9 (trafficking protein particle complex 9)
- Card11 (caspase recruitment domain family, member 11)
- Rag1 (recombination activating 1)
- Il15 (interleukin 15)
- Nlk (nemo like kinase)
- Ccr10 (C-C motif chemokine receptor 10)
- Gata3 (GATA binding protein 3)
- Dntt (deoxynucleotidyltransferase, terminal)

Exact source: MP:0008347
